# Fc receptor-mediated immune complex endocytosis

Organism: Mus musculus
Source: Gene Ontology annotations
Aspect: biological process
Evidence codes: IDA direct assay; IEA electronic annotation; ISO sequence orthology; ISS sequence or structural similarity

An endocytosis process mediated by the Fc receptor for the purpose of delivery of antigen-bound immunoglobulin to an intracellular compartment where the antigen can be processed and loaded onto MHC molecules. This process selectively targets antigens for presentation by MHC class II or cross-presentation by MHC class I.

Genes annotated directly (6):
- Fcer1g (Fc receptor, IgE, high affinity I, gamma polypeptide): involved in, ISO
- Fcgr4 (Fc receptor, IgG, low affinity IV): involved in, IDA PMID:28389502
- Fcmr (Fc fragment of IgM receptor): involved in, ISS; ISO
- Ighe (Immunoglobulin heavy constant epsilon): involved in, ISO
- Fcgr2b (Fc receptor, IgG, low affinity IIb): involved in, IDA PMID:28389502
- Fcer2a (Fc receptor, IgE, low affinity II, alpha polypeptide): involved in, IEA; ISO

Identifier: GO:0160006
Synonyms: antigen-antibody immune complex uptake via Fc receptor; Ig-complexed antigen endocytosis via Fc receptor
Parent terms: is a receptor-mediated endocytosis
